# Fluorouracil resistant

Organism: Caenorhabditis elegans
Source: WormBase phenotype annotations

Animals fail to respond to the concentration of Fluorouracil (5-FU) that elicits a response in control animals. Alternatively, animals require increased concentration or longer exposure to this compound to elicit the response compared to control animals. In C. Elegans Fluorouracil induces germ cell death, inhibits embryogenesis and inhibits larval growth (depending on dose) in control animals.

Genes whose perturbation gives this phenotype (5):
- umps-1 (Orotidine 5'-phosphate decarboxylase): (RNAi) WBPaper00035098
- ung-1 (Uracil-DNA glycosylase): (RNAi) WBPaper00035999
- upp-1 (Uridine and thymidine phosphorylase): (allele) WBPaper00031571; (RNAi) WBPaper00035098
- C29F7.3 (UMP-CMP kinase 1): (RNAi) WBPaper00035098
- fbn-1 (EGF-like domain-containing protein): (RNAi) WBPaper00035098

Further genes annotated to more specific terms (1):
ced-4

Identifier: WBPhenotype:0001649
Synonyms: 5 FU resistant
Parent terms: is a drug resistant; is a chemical resistant
Child terms with annotated genes: germ cell death response to 5 FU resistant (2); growth arrest response to 5 FU resistant (1)
